Disease: lymphoplasmacytic lymphoma
Species: Xenopus laevis
Database: Alliance of Genome Resources disease annotations
Description: A B-cell lymphoma characterized by the accumulation of monoclonal cells in the bone marrow and peripheral lymphoid tissues, and associated with the production of serum immunoglobulin M (IgM) monoclonal protein.
Identifier: DOID:0060901
Synonyms: familial Waldenstrom's macroglobulinaemia; familial Waldenstrom macroglobulinaemia; familial Waldenstrom macroglobulinemia; familial Waldenstroms macroglobulinaemia; immunocytoma; lymphoplasmacytic lymphoma with IgM gammopathy
Parent terms: is a lymphoproliferative syndrome; is a vascular hemostatic disease; is a plasma cell neoplasm; is a B-cell lymphoma; is a Paraproteinemias; is a macroglobulinemia
Evidence codes: IEA electronic annotation

Associated genes (12):
- cxcr4.L (C-X-C motif chemokine receptor 4 L homeolog): implicated via orthology, IEA based on CXCR4 (Hsa)
- cxcr4.S (C-X-C motif chemokine receptor 4 S homeolog): implicated via orthology, IEA based on CXCR4 (Hsa)
- gpx3.L (glutathione peroxidase 3 L homeolog): marker via orthology, IEA based on GPX3 (Hsa)
- gpx3.S (glutathione peroxidase 3 S homeolog): marker via orthology, IEA based on GPX3 (Hsa)
- il10.L (interleukin 10 L homeolog): implicated via orthology, IEA based on IL10 (Hsa)
- il10.S (interleukin 10 S homeolog): implicated via orthology, IEA based on IL10 (Hsa)
- il6.L (interleukin 6 L homeolog): implicated via orthology, IEA based on IL6 (Hsa)
- il6.S (interleukin 6 S homeolog): implicated via orthology, IEA based on IL6 (Hsa)
- irf4.L (interferon regulatory factor 4 L homeolog): marker via orthology, IEA based on IRF4 (Hsa)
- irf4.S (interferon regulatory factor 4 S homeolog): marker via orthology, IEA based on IRF4 (Hsa)
- myd88.L (myeloid differentiation primary response 88 L homeolog): implicated via orthology, IEA based on MYD88 (Hsa)
- myd88.S (myeloid differentiation primary response 88 S homeolog): implicated via orthology, IEA based on MYD88 (Hsa)
